Organism: Homo sapiens
Source: miEAA, NPInter mature

microRNAs (36):
hsa-miR-100-5p, hsa-miR-1285-3p, hsa-miR-130a-3p, hsa-miR-130b-3p, hsa-miR-181b-3p, hsa-miR-2054, hsa-miR-2110, hsa-miR-301a-3p, hsa-miR-301b-3p, hsa-miR-302c-3p, hsa-miR-3136-5p, hsa-miR-3143, hsa-miR-3147, hsa-miR-3151-5p, hsa-miR-365a-3p, hsa-miR-365b-3p, hsa-miR-3666, hsa-miR-380-3p, hsa-miR-382-3p, hsa-miR-4259, hsa-miR-4260, hsa-miR-4263, hsa-miR-4295, hsa-miR-454-3p, hsa-miR-486-3p,
hsa-miR-513a-3p, hsa-miR-543, hsa-miR-548g-3p, hsa-miR-548o-3p, hsa-miR-590-3p, hsa-miR-612, hsa-miR-615-3p, hsa-miR-634, hsa-miR-643, hsa-miR-760, hsa-miR-891a-5p

microRNA set: UBB
